Disease: neovascular inflammatory vitreoretinopathy
Species: Rattus norvegicus
Database: Rat Genome Database disease ontology annotations
Description: A retinal and vitreous disease characterized by ocular inflammation, vascular dropout, large spots of hyperpigmentation, neovascularization of the peripheral and posterior retina, vitreous hemorrhage, and retinal detachment that has material basis in heterozygous mutation in the CAPN5 gene on chromosome 11q13.5.
Identifier: DOID:9719
Synonyms: ADNIV; CAPN5-RELATED CONDITION; neovascular inflammatory vitreoretinopathies; neovascular inflammatory vitreoretinopathy, autosomal dominant; proliferative vitreoretinopathies; proliferative vitreoretinopathy
Parent terms: is a retinal disease; is a vitreous disease
Evidence codes: ISO sequence orthology

Genes annotated directly (16):
- Kng1 (kininogen 1): severity, ISO PMID:23808406
- Igfbp6 (insulin-like growth factor binding protein 6): severity, ISO PMID:23808406
- Kng2 (kininogen 2): severity, ISO PMID:23808406
- Apoa4 (apolipoprotein A4): ISO PMID:19081814
- Icam1 (intercellular adhesion molecule 1): ISO PMID:10413701
- Lta (lymphotoxin alpha): ISO PMID:20663564
- Cat (catalase): ISO PMID:10450379
- Fgf2 (fibroblast growth factor 2): ISO PMID:9613386
- Capn5 (calpain 5): ISO from OMIM; ISO from ClinVar PMID:23055945
- Serpinf1 (serpin family F member 1): ISO PMID:18939350
- Bdnf (brain-derived neurotrophic factor): ISO PMID:18405896
- Hgf (hepatocyte growth factor): ISO PMID:10967068
- Il6 (interleukin 6): ISO PMID:1800167
- Lrp5 (LDL receptor related protein 5): ISO PMID:15346351; ISO from CTD PMID:18263894
- Ager (advanced glycosylation end product-specific receptor): ISO PMID:16364297
- Edn1 (endothelin 1): ISO PMID:23974951
